Gene list: Retinoschisis autosomal dominant
Species: Homo sapiens
Database: Enrichr library Rare Diseases AutoRIF Gene Lists
Set type: genes associated with a disease
Resource: https://amp.pharm.mssm.edu/geneshot/

Genes (9):
- ABCA4 (ATP binding cassette subfamily A member 4)
- BEST1 (bestrophin 1)
- ERG (ETS transcription factor ERG)
- PAX2 (paired box 2)
- PAX6 (paired box 6)
- RPE (ribulose-5-phosphate-3-epimerase)
- RS1 (retinoschisin 1)
- TIMP3 (TIMP metallopeptidase inhibitor 3)
- TOPORS (TOP1 binding arginine/serine rich protein, E3 ubiquitin ligase)
